Organism: Rattus norvegicus
Source: miEAA, GO Annotations indirect mature

microRNAs (3):
rno-miR-292-5p, rno-miR-30e-5p, rno-miR-30a-5p

microRNA set: negative regulation of protein secretion (GO:0050709)
